Disease: microcephaly, seizures, and developmental delay
Species: Rattus norvegicus
Database: Alliance of Genome Resources disease annotations
Description: A developmental and epileptic encephalopathy characterized by microcephaly, infantile onset of seizures and developmental delay that has material basis in homozygous or compound heterozygous mutation in the PNKP gene on chromosome 19q13.
Identifier: DOID:0080457
Synonyms: DEE10; developmental and epileptic encephalopathy 10; early infantile epileptic encephalopathy 10; EIEE10; MCSZ
Parent terms: is a early infantile epileptic encephalopathy; is a autosomal recessive disease; is a developmental and epileptic encephalopathy; is a microcephaly; is a visual epilepsy; is a Developmental Disabilities
Evidence codes: IEA electronic annotation

Associated genes (1):
- Pnkp (polynucleotide kinase 3'-phosphatase): implicated via orthology, IEA based on PNKP (Hsa)
